# gga-miR-6516-3p

Organism: Gallus gallus
Source: miRDB v6.0
Method: targets predicted by MirTarget, scored from 50 to 100; a score above 80 is most likely real

Predicted targets, score 80 to 90 (40):
- NYX (nyctalopin)
- TASP1 (taspase 1)
- LEFTY1 (left-right determination factor 1)
- SGMS1 (sphingomyelin synthase 1)
- DKK3 (dickkopf WNT signaling pathway inhibitor 3)
- DBT (dihydrolipoamide branched chain transacylase E2)
- LHX9 (LIM homeobox 9)
- NR4A3 (nuclear receptor subfamily 4 group A member 3)
- SCRG1 (stimulator of chondrogenesis 1)
- F2R (coagulation factor II thrombin receptor)
- HLCS (holocarboxylase synthetase)
- NME7 (NME/NM23 family member 7)
- KLF13 (Kruppel like factor 13)
- ZBTB20 (zinc finger and BTB domain containing 20)
- PPP6R3 (protein phosphatase 6 regulatory subunit 3)
- TMEM41B (transmembrane protein 41B)
- UNC5D (unc-5 netrin receptor D)
- ADCY7 (adenylate cyclase 7)
- CTR9 (CTR9 homolog, Paf1/RNA polymerase II complex component)
- ANO3 (anoctamin 3)
- VSTM2A (V-set and transmembrane domain containing 2A)
- PDCD6 (programmed cell death 6)
- XPO5 (exportin 5)
- SLC12A2 (solute carrier family 12 member 2)
- XKR4 (XK related 4)
- TRMT6 (tRNA methyltransferase 6)
- NT5C3A (5'-nucleotidase, cytosolic IIIA)
- ROCK2 (Rho associated coiled-coil containing protein kinase 2)
- IKZF2 (IKAROS family zinc finger 2)
- PRDM15 (PR/SET domain 15)
- MYO16 (myosin XVI)
- POMT1 (protein O-mannosyltransferase 1)
- PHF20L1 (PHD finger protein 20 like 1)
- GXYLT1 (glucoside xylosyltransferase 1)
- NAP1L4 (nucleosome assembly protein 1 like 4)
- FST (follistatin)
- MAN1A1 (mannosidase alpha class 1A member 1)
- SPATS2L (spermatogenesis associated serine rich 2 like)
- ALG5 (ALG5 dolichyl-phosphate beta-glucosyltransferase)
- RTN4 (reticulon 4)

Predicted targets, score 90 to 100 (27):
AGMO AJAP1 AP4S1 ARHGAP5 CHD7 CLN8 CTXN2 DENND5B DIAPH3 EPB41L1 FAN1 GRIA2 GRM8 KLHL5 LMX1B LOC426456 MBNL2 MCF2L PDE10A PFKFB3 RCSD1 RP9 SLITRK6 SNX7 SSBP2
STAU2 SUV39H2

Transcript models since retired from RefSeq, score 80 or more (56):
XM_004937516 XM_015274382 XM_015274385 XM_015274392 XM_015274396 XM_015274401 XM_015274407 XM_015274411 XM_015274425 XM_015274431 XM_015274436 XM_015274440 XM_015274443 XM_015276104 XM_015277842 XM_015277844 XM_015277845 XM_015277846 XM_015277847 XM_015277848 XM_015277849 XM_015277850 XM_015277853 XM_015277854 XM_015278687
XM_015278728 XM_015278775 XM_015278844 XM_015278895 XM_015281270 XM_015281271 XM_015281273 XM_015283631 XM_015283950 XM_015283951 XM_015284758 XM_015285667 XM_015286592 XM_015286779 XM_015286784 XM_015286785 XM_015287068 XM_015287073 XM_015289414 XM_015290911 XM_015292406 XM_015294773 XM_015296226 XM_015296227 XM_015296236
XM_015296326 XM_015296719 XM_015297071 XM_015297072 XM_015299236 XM_426190
